# negative regulation of epidermal growth factor receptor signaling pathway

Organism: Homo sapiens
Source: miEAA, miRPathDB GO Biological process mature

microRNAs (6):
hsa-miR-133b, hsa-miR-200a-3p, hsa-miR-27a-5p, hsa-miR-3193, hsa-miR-324-3p, hsa-miR-376a-2-5p
